Myeloid progenitor cell, Bone marrow
Mus musculus, CellMarker 2.0

Cell Ontology: CL:0000839
Papers: Transcriptional Heterogeneity and Lineage Commitment in Myeloid Progenitors. Cell 2015 (PMID 26627738)
Tissue: Bone marrow
Condition: normal

Marker genes (12):
- Atxn1 (ataxin 1): reported as Sca1; experiment (PMID 26627738)
- Cd19 (CD19 antigen): experiment (PMID 26627738)
- Cd34 (CD34 antigen): experiment (PMID 26627738)
- Cd3e (CD3 antigen, epsilon polypeptide): reported as CD3; experiment (PMID 26627738)
- Cd4 (CD4 antigen): experiment (PMID 26627738)
- CD8: experiment (PMID 26627738)
- FcgR: experiment (PMID 26627738)
- Gsr (glutathione reductase): reported as Gr-1; experiment (PMID 26627738)
- Itgam (integrin alpha M): experiment (PMID 26627738)
- Kit (Kit proto-oncogene receptor tyrosine kinase): experiment (PMID 26627738)
- Ly76 (lymphocyte antigen 76): experiment (PMID 26627738)
- Ptprc (protein tyrosine phosphatase receptor type C): reported as B220; experiment (PMID 26627738)
